5'-3' RNA exonuclease activity
Sus scrofa, Gene Ontology annotations

Catalysis of the sequential cleavage of mononucleotides from a free 5' terminus of an RNA molecule.

Identifier: GO:0004534
Synonyms: 5'-3' exoribonuclease activity
Parent terms: is a 5'-3' exonuclease activity; is a RNA exonuclease activity, producing 5'-phosphomonoesters
Aspect: molecular function
Evidence codes: IBA biological aspect of ancestor; IEA electronic annotation

Genes annotated directly (4):
- PLD3 (phospholipase D family member 3): enables, IEA
- DCP2 (decapping mRNA 2): enables, IEA
- XRN2 (5'-3' exoribonuclease 2): enables, IEA; IBA
- XRN1 (5'-3' exoribonuclease 1): enables, IBA; IEA
